Organism: Mus musculus
Source: Gene Ontology annotations
Aspect: biological process
Evidence codes: IDA direct assay; IEA electronic annotation; IEP expression pattern; IMP mutant phenotype; ISO sequence orthology

Genes annotated directly (9):
- Cxadr (coxsackie virus and adenovirus receptor): involved in, IEP PMID:17690169
- Cxcl12 (C-X-C motif chemokine ligand 12): acts upstream of or within, IDA PMID:12900445
- Cxcr4 (C-X-C motif chemokine receptor 4): acts upstream of or within, IMP PMID:12900445
- Dmrt1 (doublesex and mab-3 related transcription factor 1): acts upstream of or within, IMP PMID:17540358
- Foxc1 (forkhead box C1): acts upstream of or within, IMP PMID:16412416
- Itgb1 (integrin beta 1 (fibronectin receptor beta)): acts upstream of or within, IMP (occurs in primordial germ cell of gonad; results in movement of primordial germ cell) PMID:10079228
- Kit (Kit proto-oncogene receptor tyrosine kinase): involved in, ISO; IEA
- Tgfb1 (transforming growth factor, beta 1): acts upstream of or within, IDA (results in movement of primordial germ cell) PMID:15993878
- Tgfbr1 (transforming growth factor, beta receptor I): acts upstream of or within, IMP (occurs in gut; results in movement of primordial germ cell) PMID:15993878

GO term: primordial germ cell migration
The orderly movement of a cell specialized to produce haploid gametes through the embryo from its site of production to the place where the gonads will form.
Identifier: GO:0008354
Synonyms: embryonic germ cell migration
Parent terms: is a cell migration; part of gamete generation
